Organism: Homo sapiens
Source: Enrichr library DisGeNET
Set type: genes associated with a disease
Resource: https://www.disgenet.org

Genes (9):
CRP, PAK1, RAC1, SELP, TAC1, TRAP, VAMP8, VPS13A, XK

Gene set: Chorea Acanthocytosis Syndrome
